Organism: Homo sapiens
Source: Harmonizome dataset Biocarta Pathways
Set type: pathway
Association: protein-pathway associations from curated pathways
Measurement: association by literature curation

Genes (22):
B2M CD2 CD28 FCGR3A FCGR3B HLA-A IL18 KLRC1 KLRC2 KLRC3 KLRC4 KLRD1 LAT MAP2K1 MAPK3 PAK1 PIK3CA PIK3R1 PTPN6 RAC1 SYK VAV1

Gene set: ras-independent pathway in nk cell-mediated cytotoxicity
Link: http://cgap.nci.nih.gov/Pathways/BioCarta/h_nkcellsPathway
